Organism: Rattus norvegicus
Source: Rat Genome Database disease ontology annotations
Evidence codes: ISO sequence orthology

Genes annotated directly (1):
- Nop56 (NOP56 ribonucleoprotein): ISO from OMIM; ISO from ClinVar PMID:25741868

Disease: spinocerebellar ataxia 36
An autosomal dominant cerebellar ataxia that is characterized by progressive ataxia, dysarthria, hyperreflexia, sensiorineural hearing loss and muscle atrophy, has material basis in mutation in the NOP56 gene.
Identifier: DOID:0050983
Synonyms: SCA36; spinocerebellar ataxia type 36
Parent terms: is a autosomal dominant cerebellar ataxia
